Organism: Sus scrofa
Source: Gene Ontology annotations
Aspect: biological process
Evidence codes: IBA biological aspect of ancestor; IEA electronic annotation

Genes annotated directly: involved in, IBA; IEA (4):
GADD45A, SH3RF2, SH3RF3, TAOK1

Genes annotated directly: involved in, IEA (48):
- AGER (advanced glycosylation end-product specific receptor)
- APP (amyloid beta precursor protein)
- AXIN1 (axin 1)
- CCL19 (C-C motif chemokine ligand 19)
- CCN2 (cellular communication network factor 2)
- DAB2IP (DAB2 interacting protein)
- DKK1 (dickkopf WNT signaling pathway inhibitor 1)
- DVL2 (dishevelled segment polarity protein 2)
- DVL3 (dishevelled segment polarity protein 3)
- EDAR (ectodysplasin A receptor)
- EDN1 (endothelin 1)
- EPHA4 (EPH receptor A4)
- ERBB2 (erb-b2 receptor tyrosine kinase 2)
- ERBB3 (erb-b2 receptor tyrosine kinase 3)
- ERN1 (endoplasmic reticulum to nucleus signaling 1)
- ERN2 (endoplasmic reticulum to nucleus signaling 2)
- F2RL1 (F2R like trypsin receptor 1)
- FGF19 (fibroblast growth factor 19)
- FZD10 (frizzled class receptor 10)
- HIPK2 (homeodomain interacting protein kinase 2)
- MAP3K10 (mitogen-activated protein kinase kinase kinase 10)
- MAP3K11 (mitogen-activated protein kinase kinase kinase 11)
- MAP3K5 (mitogen-activated protein kinase kinase kinase 5)
- MAP4K2 (mitogen-activated protein kinase kinase kinase kinase 2)
- MAPK8IP1 (mitogen-activated protein kinase 8 interacting protein 1)
- MBIP (MAP3K12 binding inhibitory protein 1)
- MFHAS1 (multifunctional ROCO family signaling regulator 1)
- MTURN (maturin, neural progenitor differentiation regulator homolog)
- PJA2 (praja ring finger ubiquitin ligase 2)
- PTK2B (protein tyrosine kinase 2 beta)
- RIPK1 (receptor interacting serine/threonine kinase 1)
- RNF13 (ring finger protein 13)
- SLAMF1 (signaling lymphocytic activation molecule family member 1)
- TAOK2 (TAO kinase 2)
- TAOK3 (TAO kinase 3)
- TIRAP (TIR domain containing adaptor protein)
- TLR3 (toll like receptor 3)
- TLR9 (toll like receptor 9)
- TNF (tumor necrosis factor)
- TNFRSF11A (TNF receptor superfamily member 11a)
- TNFRSF19 (TNF receptor superfamily member 19)
- TNIK (TRAF2 and NCK interacting kinase)
- TRAF4 (TNF receptor associated factor 4)
- TRAF6 (TNF receptor associated factor 6)
- WNT16 (Wnt family member 16)
- WNT5A (Wnt family member 5A)
- XIAP (X-linked inhibitor of apoptosis)
- ZNF622 (zinc finger protein 622)

Genes annotated directly: involved in, IBA (5):
UNC5CL, RASSF2, DUSP22, WNT7A, SH3RF1

GO term: positive regulation of JNK cascade
Any process that activates or increases the frequency, rate or extent of signal transduction mediated by the JNK cascade.
Identifier: GO:0046330
Synonyms: up regulation of JNK cascade; up-regulation of JNK cascade; upregulation of JNK cascade
Parent terms: is a positive regulation of MAPK cascade; is a regulation of JNK cascade
Regulates: positively regulates JNK cascade
